PMC6416318-41467 2019 8976 MOESM5 ESM.xlsx-DE CON GM Vs CON WM up-Unnamed 0
Homo sapiens, Enrichr library Rummagene signatures

Study: PMC6416318
Set type: gene sets mined from supplementary tables of open-access papers
Resource: https://rummagene.com/

Labelled up (134):
- VHL (von Hippel-Lindau tumor suppressor)
- PLEKHG5 (pleckstrin homology and RhoGEF domain containing G5)
- FKBP2 (FKBP prolyl isomerase 2)
- NTAQ1 (N-terminal glutamine amidase 1)
- SPATS2 (spermatogenesis associated serine rich 2)
- TMEM165 (transmembrane protein 165)
- RUBCNL (rubicon like autophagy enhancer)
- NCF4 (neutrophil cytosolic factor 4)
- AFF1 (ALF transcription elongation factor 1)
- NIT1 (nitrilase 1)
- TLR6 (toll like receptor 6)
- TAL1 (TAL bHLH transcription factor 1, erythroid differentiation factor)
- CYTH4 (cytohesin 4)
- STAB1 (stabilin 1)
- ENGASE (endo-beta-N-acetylglucosaminidase)
- LRRC8D (leucine rich repeat containing 8 VRAC subunit D)
- AIDA (axin interactor, dorsalization associated)
- DERL3 (derlin 3)
- CELF1 (CUGBP Elav-like family member 1)
- GNL3 (G protein nucleolar 3)
- ADAT2 (adenosine deaminase tRNA specific 2)
- CHCHD7 (coiled-coil-helix-coiled-coil-helix domain containing 7)
- IRAK3 (interleukin 1 receptor associated kinase 3)
- ZNF281 (zinc finger protein 281)
- ZSCAN29 (zinc finger and SCAN domain containing 29)
- RGL2 (ral guanine nucleotide dissociation stimulator like 2)
- WNT5A (Wnt family member 5A)
- RPAIN (RPA interacting protein)
- PVR (PVR cell adhesion molecule)
- PDHX (pyruvate dehydrogenase complex component X)
- MSL3 (MSL complex subunit 3)
- PRPF38B (pre-mRNA processing factor 38B)
- TSLIG3B (tRNA splicing ligase complex subunit 3B)
- PABIR2 (PABIR family member 2)
- SLC7A6 (solute carrier family 7 member 6)
- OSGEPL1 (O-sialoglycoprotein endopeptidase like 1)
- STOM (stomatin)
- FNBP1L (formin binding protein 1 like)
- SLC30A7 (solute carrier family 30 member 7)
- SLC15A2 (solute carrier family 15 member 2)
- TNFRSF25 (TNF receptor superfamily member 25)
- HMMR (hyaluronan mediated motility receptor)
- TNFSF10 (TNF superfamily member 10)
- MCTP1 (multiple C2 and transmembrane domain containing 1)
- BTBD10 (BTB domain containing 10)
- CCL2 (C-C motif chemokine ligand 2)
- NOC3L (NOC3 like DNA replication regulator)
- RFWD3 (ring finger and WD repeat domain 3)
- IFI44 (interferon induced protein 44)
- PARP9 (poly(ADP-ribose) polymerase family member 9)
- PHETA1 (PH domain containing endocytic trafficking adaptor 1)
- LPAR6 (lysophosphatidic acid receptor 6)
- FAF2 (Fas associated factor family member 2)
- AURKA (aurora kinase A)
- TRAPPC14 (trafficking protein particle complex subunit 14)
- PGS1 (phosphatidylglycerophosphate synthase 1)
- PPP6R2 (protein phosphatase 6 regulatory subunit 2)
- GNL3L (G protein nucleolar 3 like)
- ZNF507 (zinc finger protein 507)
- SLC6A6 (solute carrier family 6 member 6)
- CAMK2D (calcium/calmodulin dependent protein kinase II delta)
- WNT2B (Wnt family member 2B)
- CCR1 (C-C motif chemokine receptor 1)
- ZNF518B (zinc finger protein 518B)
- PPM1K (protein phosphatase, Mg2+/Mn2+ dependent 1K)
- GRAMD1A (GRAM domain containing 1A)
- ZDHHC21 (zDHHC palmitoyltransferase 21)
- POLE (DNA polymerase epsilon, catalytic subunit)
- CCDC57 (coiled-coil domain containing 57)
- DISP1 (dispatched RND transporter family member 1)
- NOL8 (nucleolar protein 8)
- PLCXD3 (phosphatidylinositol specific phospholipase C X domain containing 3)
- CLK4 (CDC like kinase 4)
- ANKRD22 (ankyrin repeat domain 22)
- TRIM25 (tripartite motif containing 25)
- TP53INP1 (tumor protein p53 inducible nuclear protein 1)
- ITPRIPL2 (ITPRIP like 2)
- TIAL1 (TIA1 cytotoxic granule associated RNA binding protein like 1)
- SGMS1 (sphingomyelin synthase 1)
- TRIM27 (tripartite motif containing 27)
- FHOD1 (formin homology 2 domain containing 1)
- SUCNR1 (succinate receptor 1)
- SF3B1 (splicing factor 3b subunit 1)
- OGT (O-linked N-acetylglucosamine (GlcNAc) transferase)
- HYCC2 (hyccin PI4KA lipid kinase complex subunit 2)
- PCDH12 (protocadherin 12)
- CAPN15 (calpain 15)
- VRK1 (VRK serine/threonine kinase 1)
- FGFR1OP2 (FGFR1 oncogene partner 2)
- IL2RG (interleukin 2 receptor subunit gamma)
- POGZ (pogo transposable element derived with ZNF domain)
- WDR3 (WD repeat domain 3)
- MPDU1 (mannose-P-dolichol utilization defect 1)
- PDLIM2 (PDZ and LIM domain 2)
- PLXDC1 (plexin domain containing 1)
- MRC1 (mannose receptor C-type 1)
- ZNF276 (zinc finger protein 276)
- STAT2 (signal transducer and activator of transcription 2)
- GIMAP7 (GTPase, IMAP family member 7)
- MTO1 (mitochondrial tRNA translation optimization 1)
- COQ7 (coenzyme Q7, hydroxylase)
- NEK3 (NIMA related kinase 3)
- DCAF17 (DDB1 and CUL4 associated factor 17)
- PSPC1 (paraspeckle component 1)
- ABHD3 (abhydrolase domain containing 3, phospholipase)
- ST3GAL6 (ST3 beta-galactoside alpha-2,3-sialyltransferase 6)
- MKNK1 (MAPK interacting serine/threonine kinase 1)
- SKP2 (S-phase kinase associated protein 2)
- CDK5RAP3 (CDK5 regulatory subunit associated protein 3)
- MS4A14 (membrane spanning 4-domains A14)
- SEMA4D (semaphorin 4D)
- TMEM41B (transmembrane protein 41B)
- MDM4 (MDM4 regulator of p53)
- PTAR1 (protein prenyltransferase alpha subunit repeat containing 1)
- INTS11 (integrator complex subunit 11)
- PORCN (porcupine O-acyltransferase)
- LRRFIP2 (LRR binding FLII interacting protein 2)
- GIMAP4 (GTPase, IMAP family member 4)
- CD93 (CD93 molecule)
- PRKD2 (protein kinase D2)
- STX16 (syntaxin 16)
- ABCB4 (ATP binding cassette subfamily B member 4)
- MEFV (MEFV innate immunity regulator, pyrin)
- CD300E (CD300e molecule)
- ZNF655 (zinc finger protein 655)
- FAM193B (family with sequence similarity 193 member B)
- PDK4 (pyruvate dehydrogenase kinase 4)
- CFAP74 (cilia and flagella associated protein 74)
- ACAP2 (ArfGAP with coiled-coil, ankyrin repeat and PH domains 2)
- CPSF7 (cleavage and polyadenylation specific factor 7)
- SUPT5H (SPT5 homolog, DSIF elongation factor subunit)
- PKN2 (protein kinase N2)
- ZNF24 (zinc finger protein 24)
- VAMP1 (vesicle associated membrane protein 1)
